# mir1281

Organism: Homo sapiens
Source: Harmonizome dataset GeneRIF Biological Term Annotations
Set type: biological term
Association: gene-biological term associations from literature-supported statements describing functions of genes
Measurement: association by literature curation

microRNA 1281. microRNAs (miRNAs) are short (20-24 nt) non-coding RNAs that are involved in post-transcriptional regulation of gene expression in multicellular organisms by affecting both the stability and translation of mRNAs. miRNAs are transcribed by RNA polymerase II as part of capped and polyadenylated primary transcripts (pri-miRNAs) that can be either protein-coding or non-coding. The primary transcript is cleaved by the Drosha ribonuclease III enzyme to produce an approximately 70-nt stem-loop precursor miRNA (pre-miRNA), which is further cleaved by the cytoplasmic Dicer ribonuclease to generate the mature miRNA and antisense miRNA star (miRNA*) products. The mature miRNA is incorporated into a RNA-induced silencing complex (RISC), which recognizes target mRNAs through imperfect base pairing with the miRNA and most commonly results in translational inhibition or destabilization of the target mRNA. The RefSeq represents the predicted microRNA stem-loop. [provided by RefSeq, Sep 2009] (NCBI Entrez Gene Database, 100302237)

Genes (3):
- MIR124-3 (microRNA 124-3)
- MIR128-1 (microRNA 128-1)
- MIR221 (microRNA 221)
